Gene list: T56-Vastus-Lateralis Female 4W
Species: Rattus norvegicus
Database: Enrichr library MoTrPAC 2023
Set type: genes responding to endurance training in rat tissues
Resource: https://motrpac-data.org/

Up-regulated or higher (53):
AABR07014550.1, AABR07015057.1, Acadvl, Actn2, Adgrg1, Atp1b1, Atp5mc3, B9d1, Cd36l1, Ciapin1, Ckmt2, Cox7a1, Cox8b, Dglucy, Dmac2l, Efr3b, Fabp4, Fgd5, Got1, Gsto1, Herpud1, Hspb6, Lgi3, Lipe, Mb,
Mgst3, Mlycd, Ms4a6bl1, mt-Atp6, mt-Atp8, mt-Co1, mt-Co2, mt-Co3, mt-Cytb, mt-Nd2, Myo10, Ndufa12, Ndufa6, Nos3, Nudt8, Padi2, Paqr4, Pnpla2, Ppip5k1, Prdx2, Prdx5, Rab27a, RT1-T24-4, Sipa1l2, Tango2,
Tmem65, Uqcrq, Zbtb33

Down-regulated or lower (14):
Strbp Ldhal1 Stx7 Mllt3 Stbd1 Syne4 Calm2 Camk2a Actn3 Aldh18a1 Prkag3 Srpk3 Palld Pstpip2
